Mitral Valve Development (GO:0003174)
Homo sapiens, Enrichr library GO Biological Process 2026

Set type: genes annotated to a Gene Ontology biological process
Resource: http://www.geneontology.org/

Genes (9):
- ACVR1 (activin A receptor type 1)
- ADAMTS19 (ADAM metallopeptidase with thrombospondin type 1 motif 19)
- AXIN2 (axin 2)
- BMPR1A (bone morphogenetic protein receptor type 1A)
- BMPR2 (bone morphogenetic protein receptor type 2)
- EFNA1 (ephrin A1)
- GJA5 (gap junction protein alpha 5)
- SMAD6 (SMAD family member 6)
- SOX4 (SRY-box transcription factor 4)
